T helper1 (Th1) cell, Undefined
Mus musculus, CellMarker 2.0

Cell Ontology: CL:0000545
Papers: Cutting edge: CD94/NKG2 is expressed on Th1 but not Th2 cells and costimulates Th1 effector functions. Journal of immunology (Baltimore, Md. : 1950) 2002 (PMID 12421909)
Tissue: Undefined
Condition: normal

Marker genes (13):
- Stat4 (signal transducer and activator of transcription 4): company (PMID )
- CD186: company (PMID )
- CD191: company (PMID )
- CD366: company (PMID )
- Stat1 (signal transducer and activator of transcription 1): company (PMID )
- CD218a: company (PMID )
- Ifngr1 (interferon gamma receptor 1): reported as CD119; company (PMID )
- Ccr5 (C-C motif chemokine receptor 5): reported as CD195; company (PMID )
- Il12rb1 (interleukin 12 receptor, beta 1): reported as CD212; company (PMID )
- Cxcr3 (C-X-C motif chemokine receptor 3): company (PMID )
- T-bet: company (PMID )
- CD254: company (PMID )
- Klrd1 (killer cell lectin-like receptor, subfamily D, member 1): reported as CD94; company (PMID ); experiment (PMID 12421909)
